Organism: Mus musculus
Source: Enrichr library MGI Mammalian Phenotype 2017
Set type: genes associated with a phenotype

Genes (33):
Abcg1 Aebp1 Apoe Arid5b Bglap Cav1 Cavin2 Cbl Cby1 Cebpa Cidec Crh Dmbx1 Ebf2 Eif6 Gdf3 Id4 Jdp2 Lep Lpin1 Ly6a Mapk8 Mir188 Pde3b Pik3r1
Pnrc2 Ppard Pparg Ppargc1a Ppargc1b Ptpn1 Serpina12 Spart

Set: MP:0009115 abnormal fat cell morphology
